Organism: Mus musculus
Source: MSigDB 2026.2.Mm, Mammalian Phenotype Ontology

Members (262):
Rxfp1 Zdhhc19 Brd4 Tusc2 Pax2 Tmprss2 Ros1 Nhlh2 Ube2j2 Scart2 Cep78 Parl Plekha8 Peli3 Prkab1 Foxg1 Gt(ROSA)26Sor Pdgfa 2700097O09Rik Eno4 Kit Emsy Rnf216 Adam7 Pdik1l
Ncoa2 Chrnb2 Atp8b1 Mark2 Ggt1 Bmi1 Shfl Ephb6 Hsd17b4 Dpyd Cep131 Ids Ptp4a2 Apom Adipor2 Gal3st1 Xkr8 Adgrg2 Zc3h4 Adam26a Ccdc42 Fhl5 Ranbp2 Lhcgr Nell2
Lancl1 Fshr Wfdc15a Zfhx2 Kpna6 Hmga2 Spink2 Zfp398 Slc25a18 Cd300e Fancl Kmt2e Fkbp4 Fndc3b Vti1a Ash1l Xk Pcnp Meak7 Cyp19a1 Cdk9 Kcnj6 Hexb Trpv6 Sh2b1
Actl7b Bmp8a Fyn 2510002D24Rik Slitrk1 Naa50 Cst8 Qrich2 Cxcr2 Lamtor1 Clasp1 Cyp11a1 Psap Paqr8 Pla2g3 Agbl5 Spag17 Orai1 Hexa Tdrp Crybb3 Ar Trex1 Hsf2 Tmem74
Aplnr Hid1 Map7 Spata6 Gpr65 Slitrk2 Ct55 Gdap1 Xpa Gm14496 Egfl8 Adamts15 Foxi1 Ghr Katnal2 Mmachc Itpr1 Ido1 Arsa Psma8 Gipc3 Esr1 Gkap1 Vrk1 Asb4
Gata2 Cdkn1a Sox8 Dazap1 Coro1c Slc6a14 Lamp3 Cfap43 Tdrd12 Kcnk18 Zmym3 4930590J08Rik Lrit3 Gpx1 Cfap157 Naa10 Ecscr Anxa1 Katna1 Rhcg Pebp1 Lrrc17 Zfp558 Hmga1 Inhba
Gbgt1 Pck2 Ccdc157 Nr5a2 Cul4a Dbndd2 Spag11a Klhl1 Kctd13 Sox30 Chst8 Mvk Rbm22 AB124611 Mei4 Nicol1 Creb3 Epha6 Katnip Grin3a Cfap44 Tgfa Wnt9b Ces5a Cst9
Slco4c1 Iqcg Nr0b2 Tk1 Ms4a3 Ccdc38 Pltp Fgf10 Ulk3 1700102P08Rik Cip2a Fbrsl1 Hectd2 Baz2a Phf19 Nfe2l2 Rln1 Mfsd2a Fam227b Gas2l1 Emx2 Ppm1d Cfap91 Slc4a2 Bmyc
Spata22 Rgcc Ccdc183 Tmem106b Sacm1l Gprc5b Bscl2 Bpifa2 Bsg Lipe Tst Atat1 Adh6a Ggnbp2 Lhb Mns1 Hsd17b3 Sgpl1 Clip2 Sult1e1 Fgf9 Caskin1 Atp2b1 Manba Krt1
Lztfl1 Nos3 Ccdc198 Lamc1 Lgr4 Tmem174 Zfp236 Ubtf Kifbp Casc3 Syce2 Upk1a Gnrhr Serpina5 Aff4 Rfx2 Il20rb H3f4 Baz1a Mfge8 Nckap1l Ebf2 Ssbp2 Mlx 4833420G17Rik
Adamts2 Slc22a5 Pax8 Calcb Kiss1r Kcnj3 Paip2 Cgnl1 Dmrtb1 Ahr Btbd17 Spag4

Gene set: MP_ABNORMAL_EPIDIDYMIS_MORPHOLOGY
any structural anomaly of the elongated structure connected to the posterior surface of the testis that transports, stores, and matures spermatozoa between testis and vas deferens
Exact source: MP:0002631
